Organism: Homo sapiens
Source: miEAA, miRPathDB GO Cellular component mature

microRNAs (4):
hsa-miR-5699-5p, hsa-miR-27a-3p, hsa-miR-3189-5p, hsa-miR-4758-3p

microRNA set: MLL3/4 complex
